Organism: Saccharomyces cerevisiae S288C
Source: Gene Ontology annotations
Aspect: biological process
Evidence codes: IBA biological aspect of ancestor; IEA electronic annotation; IMP mutant phenotype

Genes annotated directly (1):
- FCY1: involved in, IMP PMID:9000374; IBA; IEA

GO term: cytosine metabolic process
The chemical reactions and pathways involving cytosine, 4-amino-2-hydroxypyrimidine, a pyrimidine derivative that is one of the five main bases found in nucleic acids; it occurs widely in cytidine derivatives.
Identifier: GO:0019858
Synonyms: cytosine metabolism
Parent terms: is a pyrimidine nucleobase metabolic process
